# negative regulation of oocyte development (GO:0060283)

Organism: Mus musculus
Source: miEAA, GO Annotations indirect mature

microRNAs (14):
- mmu-miR-133a-3p
- mmu-miR-15a-5p
- mmu-miR-18a-5p
- mmu-miR-1a-3p
- mmu-miR-29a-3p
- mmu-miR-29b-3p
- mmu-miR-3065-5p
- mmu-miR-3090-5p
- mmu-miR-329-3p
- mmu-miR-346-3p
- mmu-miR-362-3p
- mmu-miR-362-5p
- mmu-miR-466i-3p
- mmu-miR-494-3p
